Organism: Homo sapiens
Source: Harmonizome dataset Pathway Commons Protein-Protein Interactions
Set type: interacting protein
Association: protein-protein associations from low-throughput or high-throughput protein-protein interaction data
Measurement: association by data aggregation

Genes (115):
ACTC1 ACTG1 ADIPOR1 ADNP AFAP1 AKAP8 ANXA2 ATP5MF CALM1 CAMK2D CAVIN1 CAVIN3 CBFB CCT3 CDYL CEP78 CHCHD3 CIMIP6 CIZ1 CKAP4 CTNND1 CTPS1 CYC1 DDX17 DNAJA4
DNAJB11 DNAJB12 DNM1 DNM2 ECSIT EEF1G EP400 EPS15 ERBIN ERC1 ETV3 FHL2 FKBP4 FLNA FN1 FOSL1 FOXP1 GANAB GAPDHS GIPC1 GKAP1 HSPA1B HSPA5 HSPB1 IGF2BP3
LGALS1 LMNA MAX MPHOSPH8 MRGBP MRPL53 MYC MZT2B NABP2 NDUFAF3 NDUFS2 NFU1 NONO NUP93 OPA1 P3H1 PDLIM7 PHLDB2 PLEKHA1 PRPF6 PRR14 PSMA1 PSMD2 QPCTL RARS1
RBMS2 RBPJ RCN1 RFC4 RIF1 RNF130 RPL13 RPS27L RUNX1 SDF2L1 SERPINH1 SFN SMC4 SMTN SRP9 SSBP1 SSR1 TCF12 TCP1 TF TFAM TFAP2A TFRC TKT TP53
TRIM21 TSN TTC1 TUBA4A TXN TXNL1 UBA52 UBC YBX1 YWHAB YWHAE YWHAG YWHAQ YWHAZ ZBTB37

Gene list: SH3BP4
SH3-domain binding protein 4. This gene encodes a protein with 3 Asn-Pro-Phe (NPF) motifs, an SH3 domain, a PXXP motif, a bipartite nuclear targeting signal, and a tyrosine phosphorylation site. This protein is involved in cargo-specific control of clathrin-mediated endocytosis, specifically controlling the internalization of a specific protein receptor. [provided by RefSeq, Jul 2008] (NCBI Entrez Gene Database, 23677)
Link: http://www.ncbi.nlm.nih.gov/gene/23677
